positive regulation of neuromuscular synaptic transmission
Mus musculus, Gene Ontology annotations

Any process that activates or increases the frequency, rate or extent of neuromuscular synaptic transmission.

Identifier: GO:1900075
Parent terms: is a positive regulation of synaptic transmission; is a regulation of neuromuscular synaptic transmission
Regulates: positively regulates neuromuscular synaptic transmission
Aspect: biological process
Evidence codes: IBA biological aspect of ancestor; IEA electronic annotation; ISO sequence orthology; NAS non-traceable author statement

Genes annotated directly (3):
- Nlgn1 (neuroligin 1): involved in, NAS PMID:28194405
- Nrxn1 (neurexin I): involved in, NAS PMID:28194405
- Rapsn (receptor-associated protein of the synapse): involved in, IBA; ISO; IEA

Complexes and other annotated entities (2):
- NLGN1(+SSA+SSB) - NRXN1-beta(-SS4) complex: involved in, NAS PMID:28194405
- NLGN1(-SSA-SSB) - NRXN1-beta(-SS4) complex: involved in, NAS PMID:28194405
